Abnormality of the cranial nerves
Homo sapiens, DisGeNET, all sources

UMLS: C1854510
Class: Anatomical Abnormality

Score 0.1 to 0.3 (12):
EGR2, SH3TC2, FGF3, GNAQ, MEOX1, OTX2, PRRX1, OSMR, GDF3, SLC29A3, NOD2, GDF6

Score below 0.1, mostly text-mined (5):
- COX8A (cytochrome c oxidase subunit 8A)
- HTR2A (5-hydroxytryptamine receptor 2A)
- HTR6 (5-hydroxytryptamine receptor 6)
- SBF1 (SET binding factor 1)
- FGD4 (FYVE, RhoGEF and PH domain containing 4)
